Organism: Homo sapiens
Source: ChEA3 tissue library, muscle
Content: genes co-expressed with the factor in samples of this tissue

Co-expressed genes (300):
PPP6R3, ERCC6L2, CEP192, ATAD2B, ARHGAP5, BRWD1, SENP6, ALMS1, CHD9, WAPL, DMXL1, MGA, MED13, ZNF510, BIRC6, PHIP, ZNF148, PIKFYVE, USP34, CENPC, BDP1, CAMSAP2, ZZZ3, SCAF8, FANCM,
MYO9A, DICER1, CEP97, ERBIN, ARFGEF1, CPLANE1, MLH3, RICTOR, GAPVD1, ZNF451, BARD1, RALGAPA1, RANBP2, LTN1, WDR33, BMPR1A, ZNF292, INTS2, NPAT, LRP6, LNPEP, VCPIP1, FAM135A, PHF3, DOP1A,
ICE1, MAP3K2, RAPGEF6, ANKRD17, APC, SPG11, LCORL, ZBED6, MKLN1, VPS54, ZFYVE16, ZNF484, VPS13C, LCOR, NAA25, AHCTF1, RBM12B, CEP350, ATRX, MPHOSPH9, CEP295, RTTN, ZFP30, ZMYM4, SMAD4,
UBR5, UBR1, ATF7IP, RLF, SETD2, CCNT1, ZFX, HELZ, ZNF638, GPATCH2L, NHLRC2, ARID2, ZNF606, SCAF11, BRAF, ARHGEF12, ZNF805, ZNF776, RB1CC1, SETX, XRN1, ZNF782, AKAP9, CEP85L, HEATR5B,
GDAP2, RBAK, ZNF407, BAZ2B, ZNF573, FBXO38, OTULIN, ZBTB37, KDM5A, BLTP1, USP37, USP9X, TLK2, TRIP12, NSD1, ZNF507, ZNF460, SWT1, NBEAL1, ZNF417, CHD6, TET2, SENP5, ZNF800, DDX6,
PCF11, FOXN2, ATF2, CLOCK, CRYBG3, TRIM33, DYRK1A, BRD10, SNX13, SBNO1, DENND4C, LARP4, NCOA2, ELF2, HOOK3, TAS2R30, PCM1, ANKRD36, N4BP2L2, RSBN1L, FNIP1, RBM15, CDK13, ZDBF2, PGGT1B,
BPTF, RNF169, PDS5B, ZNF780B, ATG2B, HIPK3, ANKAR, CACUL1, PIK3CA, TOGARAM1, ZNF772, RNF19A, PTAR1, WDFY3, SENP7, PHC3, ZNF808, ZNF81, TENT2, SLK, POMK, NUFIP2, ZNF614, KANSL1L, ZNF91,
CEP128, ZNF548, RO60, TULP4, ZBTB35, RBM27, METTL25, ICE2, LRBA, RIF1, PIK3R4, MORC3, AFG2A, VPS13A, MAP4K3, MAP3K4, HCFC2, SEPSECS, ZNF721, APLF, PAPOLG, USP47, CDKAL1, SACS, ZNF236,
LNPK, ROCK2, MED13L, RP11-176H8.1, PEX13, ELK4, ZNF543, ANKRD36C, WDR7, ASH1L, CCDC66, TTC21B, MTR, VPS8, LIFR, RRP8, RC3H1, PTPN4, MON2, SCLT1, SP4, STAG1, TRPM7, SPAG9, UBE3A,
ZNF254, NEK4, MTX3, ZBTB10, ARFGEF2, ZC3H11A, ZNF790, NIPBL, ATM, ZNF398, PIAS2, ESCO1, PBRM1, KLHL24, ZBTB11, ST7L, TCP11L2, TASOR2, ZBTB20, CTDSPL2, TRIP11, POLK, KAT6A, KRIT1, RLIM,
ZNF141, IKZF2, DCP2, MTMR9, MTREX, POLA1, TNKS, MARCHF7, NBAS, AQR, TUT4, ZDHHC17, ZNF283, ZNF594, QSER1, PCNX1, ATE1, PPP1R9A, ZNF207, ITCH, AC092881.1, BCLAF1, ZNF264, BLTP3B, XIAP,
ZNF189, LATS1, RC3H2, POU2F1, TAS2R31, PTBP2, TMEM33, SMU1, UBN2, LIN7C, INO80D, ZNF639, VEZT, FOCAD, INPP4B, ARID4B, TDRD3, USP45, DMD, ANKRD26, ZNF17, YTHDC2, TBL1XR1, CRLF3, AC096949.1

Transcription factor: ZNF644 (zinc finger protein 644)
